GO term: type B gastrin/cholecystokinin receptor binding
Species: Gallus gallus
Database: Gene Ontology annotations
Description: Binding to a type B gastrin/cholecystokinin receptor.
Identifier: GO:0031741
Parent terms: is a cholecystokinin receptor binding
Aspect: molecular function
Evidence codes: IEA electronic annotation

Genes annotated directly (1):
- CCKBR (cholecystokinin B receptor): enables, IEA
